Organism: Homo sapiens
Source: Harmonizome dataset DISEASES Text-mining Gene-Disease Association Evidence Scores
Set type: disease
Association: gene-disease associations from automated text-mining of biomedical literature
Measurement: association by text-mining

Genes (8):
PIP, KRT14, KRT7, AR, PGR, EGFR, ESR1, ERBB2

Gene set: oncocytic breast carcinoma
